Gene set: GOCC_CYTOPLASMIC_SIDE_OF_MITOCHONDRIAL_OUTER_MEMBRANE
Species: Mus musculus
Database: MSigDB 2026.2.Mm, GO cellular component
Description: cytoplasmic side of mitochondrial outer membrane
Exact source: GO:0032473

Members (11):
Becn1, Cisd1, Gck, Grk2, Hk1, Hk2, Hk3, Hkdc1, Lrrk2, Qtrt1, Qtrt2
